Cell type: Regulatory T(Treg) cell, Ectocervix
Species: Homo sapiens
Database: CellMarker 2.0
Cell Ontology: CL:0000815
Papers: Distinct populations of antigen-specific tissue-resident CD8+ T cells in human cervix mucosa. JCI insight 2021 (PMID 34156975)
Tissue: Ectocervix
Condition: normal

Marker genes (1):
- FOXP3 (forkhead box P3): experiment (PMID 34156975)
